microRNA set: pericardium morphogenesis (GO:0003344)
Species: Rattus norvegicus
Database: miEAA, GO Annotations indirect mature

microRNAs (3):
- rno-miR-34a-3p
- rno-miR-34a-5p
- rno-miR-30b-5p
